microRNA set: central nervous system myelination (GO:0022010)
Species: Mus musculus
Database: miEAA, GO Annotations indirect mature

microRNAs (81):
- mmu-let-7b-5p
- mmu-miR-105
- mmu-miR-1187
- mmu-miR-1195
- mmu-miR-1199-5p
- mmu-miR-124-3p
- mmu-miR-129-1-3p
- mmu-miR-129-2-3p
- mmu-miR-136-5p
- mmu-miR-149-5p
- mmu-miR-150-5p
- mmu-miR-155-5p
- mmu-miR-15a-5p
- mmu-miR-17-5p
- mmu-miR-181a-5p
- mmu-miR-185-5p
- mmu-miR-186-5p
- mmu-miR-1896
- mmu-miR-190a-5p
- mmu-miR-1931
- mmu-miR-1943-5p
- mmu-miR-1955-3p
- mmu-miR-1971
- mmu-miR-1981-5p
- mmu-miR-19b-3p
- mmu-miR-218-5p
- mmu-miR-219a-5p
- mmu-miR-223-3p
- mmu-miR-26a-5p
- mmu-miR-291a-3p
- mmu-miR-294-3p
- mmu-miR-295-3p
- mmu-miR-297a-5p
- mmu-miR-301b-3p
- mmu-miR-302a-3p
- mmu-miR-302b-3p
- mmu-miR-302d-3p
- mmu-miR-3064-5p
- mmu-miR-3085-3p
- mmu-miR-3089-5p
- mmu-miR-30e-5p
- mmu-miR-3110-5p
- mmu-miR-324-3p
- mmu-miR-327
- mmu-miR-335-3p
- mmu-miR-340-5p
- mmu-miR-3471
- mmu-miR-3473a
- mmu-miR-34b-5p
- mmu-miR-362-5p
- mmu-miR-376c-3p
- mmu-miR-425-5p
- mmu-miR-466a-5p
- mmu-miR-466d-5p
- mmu-miR-466e-5p
- mmu-miR-466h-5p
- mmu-miR-466i-3p
- mmu-miR-466i-5p
- mmu-miR-466j
- mmu-miR-466k
- mmu-miR-466l-5p
- mmu-miR-466m-5p
- mmu-miR-466n-5p
- mmu-miR-466p-5p
- mmu-miR-5101
- mmu-miR-5125
- mmu-miR-5127
- mmu-miR-532-3p
- mmu-miR-539-5p
- mmu-miR-541-5p
- mmu-miR-590-3p
- mmu-miR-669m-5p
- mmu-miR-679-3p
- mmu-miR-706
- mmu-miR-743a-3p
- mmu-miR-743b-3p
- mmu-miR-758-3p
- mmu-miR-7b-5p
- mmu-miR-804
- mmu-miR-882
- mmu-miR-9-5p
